# putrescine biosynthetic process (GO:0009446)

Organism: Mus musculus
Source: miEAA, GO Annotations indirect mature

microRNAs (1):
mmu-miR-27a-3p
